Neisseria gonorrhoeae NCCP11945: curated Gene Ontology annotations
Source: UniProt-GOA
Evidence codes: EXP inferred from experiment

symbiont-mediated evasion of recognition by host antimicrobial peptide (biological process, GO:0141179)
- NGK_1498 (Phosphoethanolamine transferase EptA): involved in, EXP PMID:25537831

symbiont-mediated evasion of recognition by host complement (biological process, GO:0141178)
- NGK_1498: involved in, EXP PMID:25537831
